# GBF1 (AT4G36730)

Organism: Arabidopsis thaliana
Source: AGRIS AtRegNet

Confirmed direct targets, PMID 25533953 (1):
MYB46
